Organism: Xenopus tropicalis
Source: Gene Ontology annotations
Aspect: biological process
Evidence codes: IBA biological aspect of ancestor; IEA electronic annotation

Genes annotated directly (2):
- axl (AXL receptor tyrosine kinase): acts upstream of or within, IEA | involved in, IBA
- mertk (MER proto-oncogene, tyrosine kinase): acts upstream of or within, IEA | involved in, IBA

Genes annotated directly: acts upstream of or within, IEA (4):
- abl1 (ABL proto-oncogene 1, non-receptor tyrosine kinase)
- gulp1 (GULP PTB domain containing engulfment adaptor 1)
- ncf2 (neutrophil cytosolic factor 2)
- ncf4 (neutrophil cytosolic factor 4)

Genes annotated directly: involved in, IBA (7):
anxa1.3, ltap1, jmjd6, anxa1, tyro3, anxa11, anxa1.2

Further genes annotated to more specific terms (22):
adgrb1, arhgap25, bin2, chrna2, colec12, havcr1, LOC100488536, LOC101732881, LOC116409453, megf10, pikfyve, rab32, rab34, rab38, rab7a, scarb1, srpx, timd4, xkr4, xkr6, xkr7, xkr8

GO term: phagocytosis
A vesicle-mediated transport process that results in the engulfment of external particulate material by phagocytes and their delivery to the lysosome. The particles are initially contained within phagocytic vacuoles (phagosomes), which then fuse with primary lysosomes to effect digestion of the particles.
Identifier: GO:0006909
Parent terms: is a endocytosis
Child terms with annotated genes: phagolysosome assembly (7); phagocytosis, recognition (2); phagocytosis, engulfment (13); apoptotic cell clearance (12)
